Gene list: CEREBROSPINAL FLUID IMMUNE BIOMARKER LEVELS
Species: Homo sapiens
Database: Enrichr library GWAS Catalog 2025
Set type: genes mapped to variants associated with a trait
Resource: https://www.ebi.ac.uk/gwas

Genes (9):
- ACAA2 (acetyl-CoA acyltransferase 2)
- CNTNAP5 (contactin associated protein family member 5)
- EDEM3 (ER degradation enhancing alpha-mannosidase like protein 3)
- EYS (EGF-like photoreceptor maintenance factor)
- FARP2 (FERM, ARH/RhoGEF and pleckstrin domain protein 2)
- MYOF (myoferlin)
- NIBAN1 (niban apoptosis regulator 1)
- SATB2 (SATB homeobox 2)
- TUT1 (terminal uridylyl transferase 1, U6 snRNA-specific)
